Organism: Mus musculus
Source: Gene Ontology annotations
Aspect: biological process
Evidence codes: IBA biological aspect of ancestor; IEA electronic annotation; IMP mutant phenotype; ISO sequence orthology; ISS sequence or structural similarity

Genes annotated directly (8):
- C1qbp (complement component 1, q subcomponent binding protein): involved in, ISS; ISO
- Dhx58 (DExH-box helicase 58): involved in, IMP PMID:17475874; IBA; IEA; ISO
- Gpatch3 (G patch domain containing 3): involved in, IEA; IBA; ISO
- Nlrx1 (NLR family member X1): acts upstream of or within, IMP PMID:21703540 | involved in, IBA
- Nploc4 (NPL4 homolog, ubiquitin recognition factor): involved in, ISS; IEA; ISO
- Rnf125 (ring finger protein 125): involved in, ISS; IEA; ISO
- Sec14l1 (SEC14-like lipid binding 1): involved in, ISS; IBA; IEA; ISO
- Ufd1 (ubiquitin recognition factor in ER-associated degradation 1): involved in, ISS; IEA; ISO

GO term: negative regulation of RIG-I signaling pathway
Any process that stops, prevents, or reduces the frequency, rate or extent of the RIG-I signaling pathway.
Identifier: GO:0039536
Synonyms: negative regulation of DDX58 signaling pathway; negative regulation of retinoic acid inducible gene I signaling pathway; negative regulation of RIG-I signalling pathway
Parent terms: is a negative regulation of cytoplasmic pattern recognition receptor signaling pathway; is a regulation of RIG-I signaling pathway
Regulates: negatively regulates RIG-I signaling pathway
